Zuclomiphene TTD 00011948
Homo sapiens, Enrichr library DSigDB

Set type: genes related to a drug: targets, kinase assay hits, perturbation signatures and literature links
Resource: http://tanlab.ucdenver.edu/DSigDB/DSigDBv1.0/

Genes (15):
- MDM2 (MDM2 proto-oncogene)
- KCNQ1 (potassium voltage-gated channel subfamily Q member 1)
- APAF1 (apoptotic peptidase activating factor 1)
- PPARD (peroxisome proliferator activated receptor delta)
- ATXN2 (ataxin 2)
- TDP1 (tyrosyl-DNA phosphodiesterase 1)
- MLLT3 (MLLT3 super elongation complex subunit)
- ESR1 (estrogen receptor 1)
- MDM4 (MDM4 regulator of p53)
- CYP19A1 (cytochrome P450 family 19 subfamily A member 1)
- KDM4A (lysine demethylase 4A)
- UBE2N (ubiquitin conjugating enzyme E2 N)
- MAP4K2 (mitogen-activated protein kinase kinase kinase kinase 2)
- GLP1R (glucagon like peptide 1 receptor)
- TRHR (thyrotropin releasing hormone receptor)
